fatty acid elongase activity
Bos taurus, Gene Ontology annotations

Catalysis of the reaction: a very-long-chain acyl-CoA + H+ + malonyl-CoA = a very-long-chain 3-oxoacyl-CoA + CO2 + CoA. This reaction is the first (condensation) step of the four-step fatty acid elongation cycle in the endoplasmic reticulum that extends fatty acids of C-16 or longer with an additional 2-C unit.

Identifier: GO:0009922
Synonyms: elongation of very long chain fatty acids activity; ELOVL; very-long-chain 3-ketoacyl-CoA synthase; very-long-chain 3-oxoacyl-CoA synthase; very-long-chain beta-ketoacyl-CoA synthase
Parent terms: is a acyltransferase activity, transferring groups other than amino-acyl groups
Aspect: molecular function
Evidence codes: IBA biological aspect of ancestor; IEA electronic annotation; ISS sequence or structural similarity

Genes annotated directly (7):
- ELOVL3 (ELOVL fatty acid elongase 3): enables, IEA; IBA
- ELOVL5 (ELOVL fatty acid elongase 5): enables, IEA; ISS; IBA
- ELOVL7 (ELOVL fatty acid elongase 7): enables, IEA; IBA
- ELOVL4 (ELOVL fatty acid elongase 4): enables, IEA
- E1BBK7: enables, IEA; IBA
- ELOVL6 (ELOVL fatty acid elongase 6): enables, IEA
- ELOVL2 (ELOVL fatty acid elongase 2): enables, IEA
